Relations of Homo sapiens STXBP2 in curated interaction databases, through Pathway Commons

STXBP2 interacts with ACLY (BioGRID) [PMID 35831314]; ALDH1B1 (BioGRID) [PMID 35831314]; ANXA11 (BioGRID) [PMID 22939629]; ANXA3 (BioGRID) [PMID 22939629]; APRT (BioGRID) [PMID 26344197]; ATXN2L (BioGRID) [PMID 35831314]; BAG2 (IntAct/BioGRID) [PMID 25036637, 33961781]; BAP1 (BioGRID) [PMID 35446349]; BCAR1 (BioGRID) [PMID 33001583]; BCL6 (BioGRID) [PMID 35008187]; CCDC8 (BioGRID) [PMID 24711643]; CCR1 (IntAct/BioGRID) [PMID 28514442, 33961781]; CENPM (BioGRID) [PMID 33961781]; CERS2 (BioGRID) [PMID 33961781]; CERS6 (BioGRID) [PMID 33961781]; CFTR (IntAct) [PMID 36012204]; CMKLR1 (BioGRID) [PMID 33961781]; CNDP2 (BioGRID) [PMID 35831314]; CTSB (BioGRID) [PMID 35831314]; DDX20 (HPRD) [PMID 11748230]; DDX6 (BioGRID) [PMID 35831314]; DYNC1I2 (BioGRID) [PMID 28718761]; EP300 (BioGRID) [PMID 30110629]; EPS8L2 (BioGRID) [PMID 35831314]; FAM174A (BioGRID) [PMID 33961781].
STXBP2 interacts with FANCI (IntAct/BioGRID) [PMID 26496610]; FBXW10 (HPRD) [PMID 12065586]; FBXW5 (BioGRID) [PMID 33961781]; GEMIN2 (HPRD) [PMID 11748230]; GEMIN4 (HPRD) [PMID 11748230]; GGCT (BioGRID) [PMID 35831314]; GJA1 (IntAct/BioGRID) [PMID 26186194, 28514442, 33961781]; GJD4 (BioGRID) [PMID 33961781]; GLUL (BioGRID) [PMID 35831314]; GMPS (BioGRID) [PMID 35831314]; GSX1 (BioGRID) [PMID 33961781]; HNRNPA0 (BioGRID) [PMID 35831314]; HNRNPA2B1 (BioGRID) [PMID 35831314]; HSP90B1 (IntAct/BioGRID) [PMID 30021884]; HSPA2 (BioGRID) [PMID 35831314]; HVCN1 (BioGRID) [PMID 33961781]; IL1B (BioGRID) [PMID 32597834]; KCTD10 (BioGRID) [PMID 31280863]; KIF14 (BioGRID) [PMID 31586073]; MAN2B1 (BioGRID) [PMID 35831314]; MAP7 (BioGRID) [PMID 35831314]; MAX (BIND) [PMID 12808131]; MKI67 (BioGRID) [PMID 35831314]; NR2C2 (BioGRID) [PMID 30463901]; NUDCD2 (BioGRID) [PMID 32665550].
STXBP2 interacts with PAPSS2 (BioGRID) [PMID 35831314]; PDK1 (IntAct/BioGRID) [PMID 26496610]; PEBP1 (BioGRID) [PMID 31536960]; PGM3 (BioGRID) [PMID 35831314]; PHTF2 (BioGRID) [PMID 33961781]; PLEKHA4 (BioGRID) [PMID 31091453]; PLOD1 (BioGRID) [PMID 35831314]; PLPP4 (BioGRID) [PMID 33961781]; PTPN11 (BioGRID) [PMID 35831314]; RAB11FIP5 (BioGRID) [PMID 31536960]; RAN (BioGRID) [PMID 35831314]; RIGI (BioGRID) [PMID 32513696]; RPS6KA2 (BioGRID) [PMID 22939629]; S100A4 (BioGRID) [PMID 33961781]; S100A6 (BioGRID) [PMID 33961781]; SLC25A41 (IntAct/BioGRID) [PMID 26186194, 28514442, 33961781]; SLC39A7 (BioGRID) [PMID 33961781]; SMAD3 (IntAct/BioGRID) [PMID 26496610]; SMN1 (HPRD) [PMID 11748230]; SMN2 (HPRD) [PMID 11748230]; SMS (IntAct/BioGRID) [PMID 26496610]; SNAP23 (HPRD) [PMID 12773094]; SNRPB (HPRD) [PMID 11748230]; SNRPD2 (HPRD) [PMID 11748230]; SNRPD3 (HPRD) [PMID 11748230].
STXBP2 interacts with SNX17 (BioGRID) [PMID 35831314]; SOD1 (IntAct/BioGRID) [PMID 28514442, 33961781]; SPATA24 (IntAct/BioGRID) [PMID 28514442, 33961781]; SSU72 (BioGRID) [PMID 22939629]; STX11 (IntAct/BioGRID) [PMID 19804848, 19884660, 28514442, 33961781]; STX19 (IntAct/BioGRID) [PMID 26186194, 28514442, 33961781]; STX1A (HPRD) [PMID 9045631]; STX2 (BioGRID/HPRD) [PMID 9045631, 35271311]; STX3 (IntAct/BioGRID/HPRD) [PMID 10788461, 26186194, 26553929, 28514442, 29360461, 33961781 and 1 more]; SYT6 (BioGRID) [PMID 33961781]; TAF1 (BIND) [PMID 12808131]; TIPARP (BioGRID) [PMID 35439318]; TPD52L2 (BioGRID) [PMID 35831314]; TRIM28 (BioGRID) [PMID 29955894]; TUSC3 (IntAct/BioGRID) [PMID 28514442, 33961781]; VAMP2 (HPRD) [PMID 12773094]; WDR5B (BioGRID) [PMID 33961781].